# mediolateral intercalation

Organism: Drosophila melanogaster
Source: Gene Ontology annotations
Aspect: biological process
Evidence codes: IMP mutant phenotype

The interdigitation of cells along the mediolateral axis during gastrulation.

Genes annotated directly (2):
- upd1 (unpaired 1): involved in, IMP PMID:19934015
- hop (hopscotch): involved in, IMP PMID:19934015

Identifier: GO:0060031
Parent terms: is a cell migration involved in gastrulation; part of convergent extension involved in gastrulation
